Organism: Homo sapiens
Source: Human Protein Atlas

Genes (46):
SEH1L ARL8A NUP37 MMS19 BIRC5 NUMA1 NR3C1 DSN1 BUB3 C9orf78 NSL1 PTTG1 NEK2 INCENP ERCC2 SRPK1 MIS12 STAG2 CIAO2A NEK6 NUP43 UBE2I SGO1 REC8 DDX3X
USP9X STAG3 RAD21 STAG1 BUB1 SGO2 ZNF207 CEP85 RAD21L1 KIF2C SLC25A5 NAA60 CIAO1 PMF1 ESPL1 KNL1 CIAO2B CTCF MEIKIN MAU2 PPP2R1A

Gene class: Chromosome partition
